Organism: Homo sapiens
Source: Enrichr library CCLE Proteomics 2020
Set type: proteins with high abundance in a cell line or tissue by mass spectrometry
Resource: https://portals.broadinstitute.org/ccle

Genes (614):
JMJD1C POLR2D LRRC17 IGFBP1 GAS1 CASKIN2 AUTS2 STARD4 TNS1 CDCA4 TUFT1 NPM3 TIE1 TNNT2 NBR1 SRR NAP1L1 SRF PHC1 LNX2 FPR2 ATRN PALMD ELAVL4 KLF1
LRP4 PRDM11 PDIA2 SERPING1 NAV2 A2M PAH L1CAM PID1 MCOLN3 LMBRD1 POLDIP2 GAA DENND2B XIRP1 OGFRL1 CALHM5 IDH3A ASXL2 SEMA3A RIMS3 CDH13 RBFOX2 RMI2 N4BP2
PTK7 DHRS4L1 APC APBB2 ZEB1 MEGF10 TRIM32 EBF4 POLR3GL MIA3 ING5 BDH2 NCS1 CNOT2 DIPK1A COA5 SH3BGR PIPOX CYP2J2 ILDR2 GINM1 ANKS6 UHRF1 POLE3 ARHGAP24
IFNAR1 MAF VNN1 CASP7 EIF4E3 PKD1 CD58 PCDH12 FKBP7 DSN1 RBBP9 ECM1 MPDZ COPS2 SERPINC1 GOLGA8H DDA1 DYSF CDH16 E2F1 ZNF711 CARD19 ITIH2 PSMB6 HTRA2
PPP1R15B ZNF749 NEXN SH2B2 EPHA7 VAV3 NECTIN1 KSR1 LDB3 FCER2 FKBP10 CRPPA DYNC1LI2 HIF1AN ITGA7 NCKAP5L CUEDC1 TMEM9 RAB11FIP5 RUNX2 TCEAL8 SF3B5 LIPT2 CD83 JAM2
PNMA8A ARHGEF40 HAAO ZNF143 PLXNB2 GLI1 CASD1 MAGED4 MBIP MLXIPL AGAP2 SKP2 MNS1 CDK4 TAF5 GLRX2 LIAS TCF12 PPP4R2 CCNB3 TIMM17B CREB3L1 CHST10 PTPRD LOXL1
COA4 LIN7C JUN EID1 POLR1D PLXNA1 ZNF507 PRXL2C ACAA2 MTCP1 RUNX1 TEX2 PPME1 HSBP1 SORCS1 NENF NEK2 MINDY2 MVB12B ZFP36L1 NSMCE4A ZNF697 DAG1 TSPAN31 PRMT6
AR GSPT2 IGFBPL1 N4BP2L2 ARID5A XRN1 PXDN POLE4 CLCN5 RNF24 RFX2 MAGI3 PDGFA GTF2B CCDC138 POU4F1 ZNF667 ZBTB43 PPP3R2 WASHC2A SCMH1 SNRPG FOXD3 RRP36 MAPKBP1
SPR TYSND1 STRN3 SGCE NEK4 FLRT2 LRP1 LMO7 RSF1 GIGYF2 INHBE HECW1 SLC16A2 TGIF2 SMAP1 MYL6B COL14A1 RPRD1B S100A3 KREMEN2 VASH1 BCAT1 DNAJB5 SNRPC CA3
OTUD3 ABLIM2 SYNJ2BP GNAZ NFE2 FLNC COL19A1 DLX3 SIX4 LAPTM4A XTBD1 PCDHB14 IFNAR2 PHF11 AKAP19 ASXL3 NCAM1 DUSP11 LRRFIP2 CACUL1 C3orf52 NHLRC3 FOXP1 SSX2IP TTYH2
TSFM TP73 PCDHB5 APP MYL4 QKI TPPP3 NT5C3B BOLA3 HOXB7 WASF3 DDO ADAMTS1 ITIH1 GLT8D2 TRIM36 OTUD1 CMC4 ALPK3 CCDC175 ABI3 NUMA1 DDR2 ADGRE2 NDUFAF2
PCDHB2 TIA1 TACC1 PPP1R12B HENMT1 PAPPA CPA4 DES DNAJB14 PPP1R12C GID4 RBP4 MXRA7 SEMA3C SORT1 SERPINF1 CELF2 ZNF286B C22orf39 FGF1 NUMBL CCL20 GATM ZDHHC8 MBD6
AIDA PITX3 ENAH SIMC1 RGMB COA7 PAX3 PCDHB10 PCDH18 SIX2 FOXP2 KCNB1 ALDH7A1 CDK2AP1 FGFR1 SLAIN2 NFU1 SIRPA PAK1 EVI5 ZNF296 TSHZ3 PCDHB16 RPTN NFE2L1
IDS NES MAD2L2 GPSM2 TRHDE HSPB8 B4GALT6 HIVEP3 NOS1 NTN1 GC DTD1 FGFR4 RCN1 POLR2G TMEM9B CALCOCO2 RNF130 MYOM2 CDON TPM2 C2CD3 LRP1B RELL1 TRIAP1
RNF187 TTN LMO2 LRIG2 LAMA2 FAM171A1 TXLNB RCAN1 SEPTIN11 RFTN1 JSRP1 OS9 PZP RABL2B BRCA2 SP2 CFL2 PTBP2 FCRLA KCTD16 HHIP ZDBF2 TULP4 CTDSP2 C10orf71
GLIPR2 MSANTD4 MAP1A PCDH7 ASXL1 PTPN22 EMC9 VGLL3 SLF2 CROCC AEBP2 BRD3 LMTK3 TRUB1 DESI2 KLK10 FAM171B CCDC126 POGLUT3 ARB2A CD276 MMP14 LZTS2 JUND PDLIM3
RIMKLB PIMREG ELK4 RPGR PSD3 MPL B3GALNT2 PLAGL2 TBC1D17 FAM234B SLC3A1 HEBP1 FOSL2 TNRC6C DMD ILKAP RNF11 TGFBR1 IRF1 NGFR XBP1 SNTB1 KLHDC2 FRAS1 ENO3
CDK14 KANK2 PIF1 PARD6A TBX15 CDH15 SPIN1 RIOX2 SRP9 OTC ITIH5 JAM3 ANAPC10 POFUT1 CCDC14 RNF149 ARID1A ALDH1B1 NFYB DDI2 PTPRF HNRNPA0 FZD1 JOSD1 EXTL2
RAD52 RNF150 PCDHGB1 ANGPTL2 SGIP1 EOLA2 ADAMTS5 EML5 ALMS1 TCEAL1 BCOR SHH UTP14C ATP23 KLF10 PALM2AKAP2 DBNDD1 ZNF777 CEP112 SYNPO2L FUBP3 SLC49A4 NCOA1 TCF3 ARMCX4
SELENON XRCC4 CHSY3 PRKRA SIRT2 SLC27A6 SOX8 TAX1BP1 KRT17 SHF ESCO2 NDRG4 IRS1 M6PR ANAPC11 SETMAR MSI2 KIAA0753 FAAP100 FST DMTF1 TMEM119 STAC3 RCN2 NDUFAF6
TSPAN9 KANK4 MMP11 MAP3K9 DTYMK TAF4B LAPTM5 CNN3 HDHD5 TSPAN6 ZNF213 ZNF653 EMSY CEP44 KLF4 PLAT LRRFIP1 MED21 RBM20 PAGE1 RASSF4 ATG4C SCRN1 CST7 MED9
ACOT1 CLEC3B YY1 PTPN21 ZNF326 SHMT2 PSRC1 TRIM72 GPHN FNBP1L NAB2 FOLR1 FAM171A2 PURB CTSV DDIT3 LAMC1 RNF6 NEGR1 SH3GL3 TMEM47 PKNOX1 SPC25 SH3GLB1 RMI1
ATF3 F13A1 RTN4RL2 LIN7A LATS2 OLFML3 C4A EFNA5 HNRNPK MCAM SMG6 HNRNPDL CEP128 ANK2 CDC26 ANTXR1 ITIH4 CCND2 AFP NSMCE3 ZNF841 POTEI ACVR1B ADAMTS4 TAF7
ADAM28 IKZF5 DMBT1 SGCB MDGA1 C2orf68 SNPH PRUNE2 TRIM37 RBM45 ACD ACOT2 TCEAL9 ABAT E2F7 SMARCD3 KLHL41 FAAP20 GNB5 ZNF433 MEST ARHGAP6 MIB1 HSPA13 PEG3
LIFR TNK2 TWSG1 FABP3 PTPRS OGN ITM2B RFLNA SMPDL3A SULF1 PURG SMDT1 KIAA1217 DNA2

Set: RH30 SOFT TISSUE TenPx35
